GO term: intracellular amino acid homeostasis
Species: Drosophila melanogaster
Database: Gene Ontology annotations
Description: A homeostatic process involved in the maintenance of a steady state level of amino acids within a cell.
Identifier: GO:0080144
Synonyms: cellular amino acid homeostasis
Parent terms: is a intracellular chemical homeostasis
Aspect: biological process
Evidence codes: IMP mutant phenotype

Genes annotated directly (1):
- Ogdh (Oxoglutarate dehydrogenase): involved in, IMP PMID:37272588
